microRNA set: ATP5J2
Species: Homo sapiens
Database: miEAA, miRTarBase mature

microRNAs (1):
hsa-miR-125a-5p
